Organism: Mus musculus
Source: miEAA, miRTarBase mature

microRNAs (15):
mmu-miR-1187 mmu-miR-1198-5p mmu-miR-26a-5p mmu-miR-297a-5p mmu-miR-297b-5p mmu-miR-297c-5p mmu-miR-466a-5p mmu-miR-466d-5p mmu-miR-466e-5p mmu-miR-466i-5p mmu-miR-466k mmu-miR-466l-5p mmu-miR-466p-5p mmu-miR-511-3p mmu-miR-9-5p

microRNA set: Vps37a
